# monoatomic anion transport

Organism: Homo sapiens
Source: Harmonizome dataset GO Biological Process Annotations 2023
Set type: biological process
Association: gene-biological process associations from curated gene annotations
Measurement: association by literature curation

The directed movement of anions, atoms or small molecules with a net negative charge, into, out of or within a cell, or between cells, by means of some agent such as a transporter or pore. (Gene Ontology, GO_0006820)

Genes (58):
- ANO1 (anoctamin 1)
- ANO10 (anoctamin 10)
- ANO4 (anoctamin 4)
- ANO5 (anoctamin 5)
- ANO6 (anoctamin 6)
- ANO7 (anoctamin 7)
- ANO8 (anoctamin 8)
- ANO9 (anoctamin 9)
- BEST1 (bestrophin 1)
- BSND (barttin CLCNK type accessory subunit beta)
- CLCN1 (chloride voltage-gated channel 1)
- CLCN2 (chloride voltage-gated channel 2)
- CLCN4 (Cl-/H+ antiporter 4)
- CLCN5 (Cl-/H+ antiporter 5)
- CLCN6 (Cl-/H+ antiporter 6)
- CLCNKA (chloride voltage-gated channel Ka)
- CLCNKB (chloride voltage-gated channel Kb)
- CLIC1 (CLIC family member 1)
- CLIC2 (CLIC family member 2)
- CLIC3 (CLIC family member 3)
- CLIC4 (CLIC family member 4)
- CLIC5 (CLIC family member 5)
- FXYD1 (FXYD domain containing ion transport regulator 1)
- FXYD3 (FXYD domain containing ion transport regulator 3)
- GLRA1 (glycine receptor alpha 1)
- LRRC8A (leucine rich repeat containing 8 VRAC subunit A)
- LRRC8B (leucine rich repeat containing 8 VRAC subunit B)
- LRRC8C (leucine rich repeat containing 8 VRAC subunit C)
- LRRC8D (leucine rich repeat containing 8 VRAC subunit D)
- LRRC8E (leucine rich repeat containing 8 VRAC subunit E)
- NMUR1 (neuromedin U receptor 1)
- PACC1 (proton activated chloride channel 1)
- SLC17A1 (solute carrier family 17 member 1)
- SLC17A3 (solute carrier family 17 member 3)
- SLC17A4 (solute carrier family 17 member 4)
- SLC17A5 (solute carrier family 17 member 5)
- SLC17A6 (solute carrier family 17 member 6)
- SLC17A7 (solute carrier family 17 member 7)
- SLC17A8 (solute carrier family 17 member 8)
- SLC26A1 (solute carrier family 26 member 1)
- SLC26A3 (solute carrier family 26 member 3)
- SLC26A4 (solute carrier family 26 member 4)
- SLC26A5 (solute carrier family 26 member 5)
- SLC26A6 (solute carrier family 26 member 6)
- SLC26A7 (solute carrier family 26 member 7)
- SLC26A8 (solute carrier family 26 member 8)
- SLC26A9 (solute carrier family 26 member 9)
- SLC34A1 (solute carrier family 34 member 1)
- SLC4A1 (solute carrier family 4 member 1 (Diego blood group))
- SLC4A10 (solute carrier family 4 member 10)
- SLC4A2 (solute carrier family 4 member 2)
- SLC5A5 (solute carrier family 5 member 5)
- SLC5A8 (solute carrier family 5 member 8)
- TSPO (translocator protein)
- TTYH1 (tweety family member 1)
- TTYH3 (tweety family member 3)
- VDAC1 (voltage dependent anion channel 1)
- VDAC2 (voltage dependent anion channel 2)

Link: http://amigo.geneontology.org/amigo/term/GO_0006820
